# ureterovesical junction obstruction

Organism: Mus musculus
Source: Mouse Genome Informatics, Mammalian Phenotype annotations of single-gene genotypes

a partial or total blockage of the valve-like structure found at the site of entry of the ureter into the urinary bladder

Genes whose perturbation gives this phenotype (2):
- Agtr2 (angiotensin II receptor, type 2): Agtr2<tm1Tin>/Y PMID:10024874; Agtr2<tm1Tin>/Agtr2<tm1Tin> PMID:10024874
- Aqp2 (aquaporin 2): Aqp2<cph>/Aqp2<cph> PMID:3184310

Identifier: MP:0011492
Synonyms: vesicoureteral junction obstruction
Parent terms: is a abnormal ureterovesical junction morphology
